# L-serine catabolic process

Organism: Saccharomyces cerevisiae S288C
Source: Gene Ontology annotations
Aspect: biological process
Evidence codes: IBA biological aspect of ancestor; IGI genetic interaction; RCA reviewed computational analysis

The chemical reactions and pathways resulting in the breakdown of L-serine.

Genes annotated directly (1):
- CHA1 (L-serine/L-threonine ammonia-lyase CHA1): involved in, IGI with ILV1 PMID:7042346; IBA; RCA

Identifier: GO:0006565
Synonyms: L-serine breakdown; L-serine catabolism; L-serine degradation
Parent terms: is a L-serine metabolic process; is a amino acid catabolic process; is a proteinogenic amino acid catabolic process
